Gene set: mitochondrial respiratory chain complex I assembly (GO:0032981)
Species: Caenorhabditis elegans
Database: WormEnrichr library GO Biological Process AutoRIF Predicted zscore
Set type: genes predicted for the term from their co-expression with genes already linked to it

Genes (200):
abcf-2 acp-2 acs-3 adah-1 adss-1 alh-1 alh-12 alh-13 aprt-1 aqp-10 arch-1 asg-2 asm-1 atp-3 atp-5 B0205.5 B0250.5 B0252.3 B0511.6 C02F5.3 C03B1.13 C05C8.1 C11D2.7 C12D8.3 C16A3.5
C16C10.8 C23G10.2 C25H3.14 C25H3.7 C27B7.2 C29F7.2 C31E10.1 cka-1 ckc-1 clec-176 clk-1 col-52 cox-14 cox-15 cox-6B cps-6 cyc-1 cyc-2.1 cytb-5.2 dlat-2 dohh-1 dph-1 dph-2 eef-1B.2 eif-3.F
eif-3.G elpc-4 emg-1 exos-7 F08F8.7 F09E5.3 F10E7.6 F18H3.1 F26A3.1 F28B3.10 F28B3.6 F28C6.8 F30A10.9 F35H10.6 F36A2.3 F40F8.3 F45E12.5 F45F2.9 F45G2.7 F46B6.12 F54A3.5 F55A12.2 F57B10.8 glrx-5 gop-3
gvd-1 har-1 hmgs-1 hprt-1 icd-2 icln-1 K07F5.15 K09C6.6 K12B6.8 lias-1 M05D6.5 mcat-1 metl-18 mif-2 moma-1 mrpl-1 mrpl-10 mrpl-13 mrpl-21 mrpl-22 mrpl-23 mrpl-24 mrpl-30 mrpl-32 mrpl-37
mrpl-4 mrpl-41 mrpl-50 mrpl-53 mrps-11 mrps-12 mrps-14 mrps-18.C mrps-18B mrps-21 mrps-25 mrps-27 mrps-33 mrps-34 mrps-5 mrps-6 mtp-18 nap-1 ndab-2 ndua-12 ndua-13 ndua-5 ndub-10 ndub-11 ndub-2
ndub-5 ndub-8 nduc-2 nduf-5 ndus-8 nduv-2 nfs-1 nhj-1 nhr-102 nmad-1 nobh-1 nstp-4 nuo-2 nuo-6 pdcd-2 pdha-1 pfd-2 pinn-4 pno-1 poml-2 prdx-3 R04F11.2 R119.3 R144.12 R53.4
sfxn-2 sra-24 srbc-26 srd-10 sre-21 srh-106 srh-248 srh-252 sri-18 srj-54 sru-19 srw-118 srw-137 srx-69 srz-49 srz-88 str-14 str-207 str-40 T03D3.7 T09A5.5 T10B5.3 T12B3.3 T23D8.3 T24C12.3
T25B9.12 tct-1 timm-23 tin-10 tsr-2 ttc-36 ucr-1 upb-1 W09C5.1 Y105C5B.9 Y116A8C.27 Y116A8C.30 Y15E3A.4 Y26G10.3 Y39A1A.20 Y39B6A.34 Y47G6A.21 Y50D4B.2 Y54H5A.2 Y60A3A.17 Y82E9BR.14 Y82E9BR.22 Y95D11A.1 ZC487.2 ZK1127.5
